Phenotype: decreased leukotriene level
Species: Mus musculus
Database: Mouse Genome Informatics, Mammalian Phenotype annotations of single-gene genotypes
Description: reduced concentration of a family of mediators derived from arachidonic acid which normally stimulate smooth muscle contraction, increase vascular permeability, and may be chemoattractants for inflammatory cells
Identifier: MP:0009817
Synonyms: decreased leucotriene level; reduced leucotriene level; reduced leukotriene level
Parent terms: is a abnormal leukotriene level; is a decreased lipid level

Genes whose perturbation gives this phenotype (5):
- Alox5 (arachidonate 5-lipoxygenase): Alox5<tm1Bhk>/Alox5<tm1Bhk> PMID:7809134
- Alox5ap (arachidonate 5-lipoxygenase activating protein): Alox5ap<tm1Bhk>/Alox5ap<tm1Bhk> PMID:9091580; Alox5ap<tm1Jdm>/Alox5ap<+> PMID:9091585
- Cyp4f18 (cytochrome P450, family 4, subfamily f, polypeptide 18): Cyp4f18<tm1.1Pchr>/Cyp4f18<tm1.1Pchr> PMID:24632148
- Orai1 (ORAI calcium release-activated calcium modulator 1): Orai1<Gt(XL922)Byg>/Orai1<Gt(XL922)Byg> PMID:18059270; Orai1<Gt(XL922)Byg>/Orai1<+> PMID:18059270
- Ptges (prostaglandin E synthase): Ptges<tm1Aki>/Ptges<tm1Aki> PMID:12023384
